Organism: Homo sapiens
Source: miEAA, miRWalk GO mature

microRNAs (7):
- hsa-miR-101-3p
- hsa-miR-148b-3p
- hsa-miR-181a-5p
- hsa-miR-193b-3p
- hsa-miR-21-5p
- hsa-miR-335-5p
- hsa-miR-9-5p

microRNA set: GO0034695 response to prostaglandin e stimulus
